Organism: Homo sapiens
Source: Probes & Drugs

Targets (12):
- FBXO3 (F-box protein 3): biochemical pActivity 4.7
- FTL (ferritin light chain): biochemical pActivity 4.35
- GAA (alpha glucosidase): biochemical pActivity 4.85
- HPGD (15-hydroxyprostaglandin dehydrogenase): biochemical pActivity 4.85
- HTT (huntingtin): biochemical pActivity 5.05
- KDM4E (lysine demethylase 4E): biochemical pActivity 4.6
- KMT2A (lysine methyltransferase 2A): biochemical pActivity 4.95
- MAPT (microtubule associated protein tau): biochemical pActivity 5.25
- MCL1 (MCL1 apoptosis regulator, BCL2 family member): biochemical pActivity 5.34
- MEN1 (menin 1): biochemical pActivity 4.95
- POLB (DNA polymerase beta): biochemical pActivity 5.5
- RECQL (RecQ like helicase): biochemical pActivity 4.95

Compound: WAY-381972
